YIPF4 (Homo sapiens): relations recorded in curated interaction databases

YIPF4 interacts with AP3B1 (BioGRID) [PMID 35831314]; AQP6 (IntAct/BioGRID) [PMID 32296183]; ARL6IP1 (IntAct/BioGRID) [PMID 32296183]; ATP13A3 (BioGRID) [PMID 33961781]; CD79A (IntAct/BioGRID) [PMID 32296183]; CHD8 (BioGRID) [PMID 35831314]; CHRM3 (IntAct/BioGRID) [PMID 28514442]; CHRM4 (IntAct/BioGRID) [PMID 28514442]; CNR2 (IntAct/BioGRID) [PMID 32296183]; EBP (IntAct/BioGRID) [PMID 32296183]; ERGIC3 (IntAct/BioGRID) [PMID 32296183]; FATE1 (IntAct/BioGRID) [PMID 25416956, 32296183]; FCER1G (BioGRID) [PMID 32296183]; FSHR (IntAct/BioGRID) [PMID 28514442]; GPR152 (IntAct/BioGRID) [PMID 32296183]; GPR42 (IntAct/BioGRID) [PMID 32296183]; GPR52 (IntAct/BioGRID) [PMID 28514442]; HSD17B13 (IntAct/BioGRID) [PMID 32296183]; IER3IP1 (IntAct/BioGRID) [PMID 32296183]; IPPK (IntAct/BioGRID) [PMID 28514442]; KCNA5 (IntAct/BioGRID) [PMID 28514442]; MAP1LC3B (BioGRID) [PMID 31006538]; MFAP1 (BioGRID) [PMID 35831314]; MFSD14B (IntAct/BioGRID) [PMID 32296183]; MRPS33 (BioGRID) [PMID 35831314].
YIPF4 interacts with NAF1 (BioGRID) [PMID 35831314]; NAT8 (IntAct/BioGRID) [PMID 32296183]; NKAP (BioGRID) [PMID 35831314]; NOLC1 (BioGRID) [PMID 35831314]; PTGFR (IntAct/BioGRID) [PMID 28514442]; PTGIR (IntAct/BioGRID) [PMID 28514442]; REEP4 (IntAct/BioGRID) [PMID 32296183]; RETREG3 (IntAct/BioGRID) [PMID 26186194, 28514442]; RNF185 (IntAct/BioGRID) [PMID 25416956]; RNF5 (IntAct/BioGRID) [PMID 32296183]; RPL27 (BioGRID) [PMID 35831314]; SCN3B (IntAct/BioGRID) [PMID 32296183]; SIRT1 (BioGRID) [PMID 35831314]; SLC10A1 (IntAct/BioGRID) [PMID 32296183]; SLC16A11 (IntAct) [PMID 28666119]; SLC17A2 (IntAct/BioGRID) [PMID 28514442]; SLC18A1 (IntAct/BioGRID) [PMID 32296183]; SLC22A9 (IntAct/BioGRID) [PMID 28514442]; SLC30A8 (IntAct/BioGRID) [PMID 32296183]; SLC35A4 (IntAct/BioGRID) [PMID 32296183]; SLC35C2 (IntAct/BioGRID) [PMID 32296183]; SLC7A1 (IntAct/BioGRID) [PMID 28514442, 32296183]; SLC7A14 (IntAct/BioGRID) [PMID 32296183]; SPPL2B (IntAct/BioGRID) [PMID 28514442]; TGOLN2 (BioGRID) [PMID 35696571].
YIPF4 interacts with TLCD4 (IntAct/BioGRID) [PMID 32296183]; TMEM14B (IntAct/BioGRID) [PMID 32296183]; TMEM63A (IntAct/BioGRID) [PMID 28514442]; TMEM63B (IntAct/BioGRID) [PMID 26496610]; TRIM25 (BioGRID) [PMID 29117863]; TSNARE1 (IntAct/BioGRID) [PMID 32296183]; TVP23B (IntAct/BioGRID) [PMID 32296183]; UBE2O (BioGRID) [PMID 35831314]; UNK (BioGRID) [PMID 25737280]; VIPR2 (IntAct/BioGRID) [PMID 28514442]; YIF1A (IntAct/BioGRID) [PMID 32296183]; YIPF3 (IntAct/BioGRID/HPRD) [PMID 16189514, 21757827, 25416956, 28514442, 32296183]; ZDHHC15 (IntAct/BioGRID) [PMID 32296183].